GO term: cellular response to macrophage colony-stimulating factor stimulus
Species: Rattus norvegicus
Database: Gene Ontology annotations
Description: Any process that results in a change in state or activity of a cell (in terms of movement, secretion, enzyme production, gene expression, etc.) as a result of a macrophage colony-stimulating factor stimulus.
Identifier: GO:0036006
Synonyms: cellular response to M-CSF stimulus; cellular response to macrophage colony-stimulating factor
Parent terms: is a response to macrophage colony-stimulating factor; is a cellular response to cytokine stimulus
Child terms with annotated genes: macrophage colony-stimulating factor signaling pathway (3)
Aspect: biological process
Evidence codes: IEA electronic annotation; IEP expression pattern; ISO sequence orthology; ISS sequence or structural similarity

Genes annotated directly (7):
- Ccl2 (C-C motif chemokine ligand 2): involved in, IEP PMID:8921263
- Ptpn6 (protein tyrosine phosphatase, non-receptor type 6): involved in, IEP PMID:11157073
- Pde1b (phosphodiesterase 1B): involved in, IEA; ISO
- Dcstamp (dendrocyte expressed seven transmembrane protein): involved in, ISO
- Fer (FER tyrosine kinase): involved in, IEA; ISO
- Csf1r (colony stimulating factor 1 receptor): involved in, IEP PMID:9168857; ISS; IEA; ISO
- Pde2a (phosphodiesterase 2A): involved in, ISS; ISO

Further genes annotated to more specific terms (2):
Csf1, Dok1
